Organism: Homo sapiens
Source: Enrichr library Virus-Host PPI P-HIPSTer 2020
Set type: human proteins that interact, or are predicted to interact, with a virus or viral protein
Resource: http://phipster.org/

Genes (48):
- AP2A1 (adaptor related protein complex 2 subunit alpha 1)
- ATM (ATM serine/threonine kinase)
- BAG3 (BAG cochaperone 3)
- BRCA1 (BRCA1 DNA repair associated)
- CBX5 (chromobox 5)
- CD8A (CD8 subunit alpha)
- CFTR (CF transmembrane conductance regulator)
- CSNK2A1 (casein kinase 2 alpha 1)
- CTNNB1 (catenin beta 1)
- CUL1 (cullin 1)
- CUL3 (cullin 3)
- DIAPH1 (diaphanous related formin 1)
- DYNC1H1 (dynein cytoplasmic 1 heavy chain 1)
- EGFR (epidermal growth factor receptor)
- ELAVL1 (ELAV like RNA binding protein 1)
- EP300 (EP300 lysine acetyltransferase)
- ESR1 (estrogen receptor 1)
- EVL (Enah/Vasp-like)
- EZR (ezrin)
- F2 (coagulation factor II, thrombin)
- FASLG (Fas ligand)
- FN1 (fibronectin 1)
- GRB2 (growth factor receptor bound protein 2)
- HSP90AA1 (heat shock protein 90 alpha family class A member 1)
- HSP90AB1 (heat shock protein 90 alpha family class B member 1)
- HSPA4 (heat shock protein family A (Hsp70) member 4)
- LILRB1 (leukocyte immunoglobulin like receptor B1)
- PSMC4 (proteasome 26S subunit, ATPase 4)
- SFN (stratifin)
- SRC (SRC proto-oncogene, non-receptor tyrosine kinase)
- SRPK2 (SRSF protein kinase 2)
- STAT1 (signal transducer and activator of transcription 1)
- STAT3 (signal transducer and activator of transcription 3)
- TERF1 (telomeric repeat binding factor 1)
- TERF2 (telomeric repeat binding factor 2)
- TK1 (thymidine kinase 1)
- TP53 (tumor protein p53)
- TRAF2 (TNF receptor associated factor 2)
- TRIB3 (tribbles pseudokinase 3)
- VARS1 (valyl-tRNA synthetase 1)
- VCAM1 (vascular cell adhesion molecule 1)
- VCP (valosin containing protein)
- YWHAB (tyrosine 3-monooxygenase/tryptophan 5-monooxygenase activation protein beta)
- YWHAE (tyrosine 3-monooxygenase/tryptophan 5-monooxygenase activation protein epsilon)
- YWHAG (tyrosine 3-monooxygenase/tryptophan 5-monooxygenase activation protein gamma)
- YWHAH (tyrosine 3-monooxygenase/tryptophan 5-monooxygenase activation protein eta)
- YWHAQ (tyrosine 3-monooxygenase/tryptophan 5-monooxygenase activation protein theta)
- YWHAZ (tyrosine 3-monooxygenase/tryptophan 5-monooxygenase activation protein zeta)

Gene set: Norovirus Hu/GI.6/Kingston/ACT160D/2010/AU full_polyprotein 1..1788
